Organism: Homo sapiens
Source: LncTarD

Targets, other relation (1):
- MYC (MYC proto-oncogene, bHLH transcription factor): Cholangiocarcinoma, interact with protein, cell growth(+); Lung cancer, interact with protein, cell growth(+); PMID 30205958, 30029875

Regulator (lncRNA or gene): Lnc-EPIC1 (epigenetically induced MYC interacting lncRNA 1)
